GO term: negative regulation of brown fat cell differentiation
Species: Homo sapiens
Database: Gene Ontology annotations
Description: Any process that stops, prevents or reduces the frequency, rate or extent of brown fat cell differentiation.
Identifier: GO:1903444
Synonyms: down regulation of brown adipocyte cell differentiation; down regulation of brown adipocyte differentiation; down regulation of brown fat cell differentiation; down-regulation of brown adipocyte cell differentiation; down-regulation of brown adipocyte differentiation; down-regulation of brown fat cell differentiation
Parent terms: is a negative regulation of fat cell differentiation; is a regulation of brown fat cell differentiation
Regulates: negatively regulates brown fat cell differentiation
Aspect: biological process
Evidence codes: IDA direct assay; IEA electronic annotation; ISS sequence or structural similarity

Genes annotated directly (7):
- BCAT2 (branched chain amino acid transaminase 2): involved in, ISS
- EP300 (EP300 lysine acetyltransferase): involved in, ISS
- FLCN (folliculin): involved in, ISS; IEA
- MIR128-1 (microRNA 128-1): involved in, IDA (occurs in brown adipocyte) PMID:33058756
- PIN1 (peptidylprolyl cis/trans isomerase, NIMA-interacting 1): involved in, ISS
- SLC7A10 (solute carrier family 7 member 10): involved in, IEA
- TRPV4 (transient receptor potential cation channel subfamily V member 4): involved in, IEA
